MP_DECREASED_CELL_DEATH
Mus musculus, MSigDB 2026.2.Mm, Mammalian Phenotype Ontology

decreased occurrence of the cessation of function at the cellular level

Exact source: MP:0012555

Members (218):
Acp1, Ager, Agtr2, Aifm1, Aim2, Aldh1a3, Apaf1, Aqp8, Bach1, Bag6, Bax, Bbc3, Bcl2l11, Bid, Birc3, Bmf, Bnip3, Bub1, Camk2d, Camk2g, Casp12, Casp3, Casp4, Casp6, Casp7,
Casp8, Casp9, Ccdc80, Ccdc86, Ccl2, Ccn1, Cd247, Cd274, Cd44, Cdip1, Cdk6, Cdx2, Chd7, Cnbp, Ctsb, Cxcr4, Cyp11a1, Dap3, Dapk1, Dcc, Ddit3, Ddit4, Def6, Dennd1a, Dffa,
Dnase1, Dnm1l, Dpp3, Dtx1, Dusp4, E2f1, Eef1e1, Eef2k, Egln3, Entpd8, Ero1a, Ets1, Fadd, Faf1, Fah, Fas, Fasl, Fcgr2b, Fdxr, Fgf8, Fgl2, Fmc1, Fos, Foxo3, Gpr37,
Grin1, Grm2, Gt(ROSA)26Sor, Gzmb, H2bc21, Havcr2, Hif1a, Hipk2, Hrk, Ifnar1, Ifng, Inpp5d, Itgam, Jun, Klf13, Lcn2, Lepr, Lgals2, Lrp5, Ltf, Lum, Ly96, Maged1, Maob, Map2k3,
Map2k6, Map3k12, Map3k6, Mapk10, Mapk8, Mapk8ip1, Mapk9, Mapkapk2, Mapt, Mcpt1, Mdm2, Mdm4, Mefv, Mff, Mgst2, Mir326, Mlf1, Mlkl, Mmp9, Moap1, Ms4a7, Mtor, Mutyh, Myh10, Naip5,
Ncoa3, Ndrg2, Ngfr, Nlrp9b, Noa1, Nos1, Nox4, Nr3c1, Nr4a1, Ntf5, Ociad1, Otud7b, Pacs2, Panx1, Parp1, Pdgfrb, Perp, Phex, Pi4ka, Pik3cd, Pkn1, Pla2g4a, Plat, Plg, Ppp1r9b,
Prf1, Prkce, Prkcq, Prkdc, Prtn3, Ptgs2, Ptpn11, Ptpn22, Ptpn6, Rapgef3, Rarres1, Rasa3, Rasd1, Rassf5, Rb1, Rel, Ret, Rhoh, Rnasel, S1pr2, Sarm1, Serpina3k, Serpinb9, Sh3glb1, Sh3yl1,
Sim1, Slc6a3, Smad3, Snca, Sncg, Sos1, Sost, Sostdc1, Spp1, Sppl2a, Srr, Stat1, Steap3, Stim2, Stk38, Surf1, Taf4, Tgfb3, Tgfbi, Thbs1, Thbs2, Ticam1, Tlr2, Tlr4, Tlr7,
Tmem109, Tmem175, Tnf, Tnfrsf1a, Tnfrsf1b, Tnfrsf25, Trex2, Trim27, Trim29, Trp53, Trp63, Trpc5, Ube2k, Ucp2, Unc5a, Wdr83, Zbp1, Zfp110
